# FBXO28

Organism: Homo sapiens
Source: miEAA, miRTarBase mature

microRNAs (55):
- hsa-miR-124-3p
- hsa-miR-130a-3p
- hsa-miR-130b-3p
- hsa-miR-132-3p
- hsa-miR-148b-3p
- hsa-miR-17-5p
- hsa-miR-181a-5p
- hsa-miR-19a-3p
- hsa-miR-19b-3p
- hsa-miR-208a-5p
- hsa-miR-208b-5p
- hsa-miR-210-5p
- hsa-miR-221-3p
- hsa-miR-26b-5p
- hsa-miR-297
- hsa-miR-298
- hsa-miR-301a-3p
- hsa-miR-301b-3p
- hsa-miR-3140-3p
- hsa-miR-32-5p
- hsa-miR-320a-3p
- hsa-miR-320b
- hsa-miR-320c
- hsa-miR-320d
- hsa-miR-3666
- hsa-miR-3682-5p
- hsa-miR-3688-3p
- hsa-miR-3714
- hsa-miR-371b-5p
- hsa-miR-373-5p
- hsa-miR-3910
- hsa-miR-3924
- hsa-miR-3976
- hsa-miR-4295
- hsa-miR-4429
- hsa-miR-4433b-3p
- hsa-miR-448
- hsa-miR-454-3p
- hsa-miR-455-5p
- hsa-miR-4698
- hsa-miR-5000-5p
- hsa-miR-504-3p
- hsa-miR-506-3p
- hsa-miR-5591-3p
- hsa-miR-567
- hsa-miR-606
- hsa-miR-615-3p
- hsa-miR-616-5p
- hsa-miR-660-5p
- hsa-miR-6769a-3p
- hsa-miR-759
- hsa-miR-8063
- hsa-miR-8084
- hsa-miR-885-5p
- hsa-miR-9-3p
